Chlorohyla chloris: curated Gene Ontology annotations
Source: UniProt-GOA
Evidence codes: EXP inferred from experiment

extracellular region (cellular component, GO:0005576)
- P81251 (Caerin-1.8): located in, EXP PMID:9516047
- P62547 (Caerin-1.6): located in, EXP PMID:9516047
- P81252 (Caerin-1.9): located in, EXP PMID:9516047
